Organism: Xenopus tropicalis
Source: Gene Ontology annotations
Aspect: biological process
Evidence codes: IBA biological aspect of ancestor; IEA electronic annotation

Genes annotated directly (2):
- krit1 (KRIT1, ankyrin repeat containing): acts upstream of or within, IEA | involved in, IBA
- plekhg3 (pleckstrin homology and RhoGEF domain containing G3): involved in, IBA

Further genes annotated to more specific terms (3):
ankfn1l ankfn1 dock8

GO term: regulation of establishment of cell polarity
Any process that modulates the frequency, rate or extent of establishment of cell polarity.
Identifier: GO:2000114
Synonyms: regulation of cell polarization
Parent terms: is a regulation of establishment or maintenance of cell polarity
Regulates: regulates establishment of cell polarity
Child terms with annotated genes: regulation of establishment of bipolar cell polarity (2); regulation of establishment of T cell polarity (1)
